# skepinone-L

Organism: Homo sapiens
Source: Probes & Drugs

Targets (8):
- HSPB1 (heat shock protein family B (small) member 1): biochemical pActivity 7.6; cellular pActivity 7.6
- HTR2A (5-hydroxytryptamine receptor 2A): biochemical pActivity 5.43
- HTR2B (5-hydroxytryptamine receptor 2B): biochemical pActivity 6.76
- MAPK11 (mitogen-activated protein kinase 11): biochemical pActivity 7.4; cellular pActivity 7.5
- MAPK12 (mitogen-activated protein kinase 12): cellular pActivity 7.6
- MAPK13 (mitogen-activated protein kinase 13): cellular pActivity 7.6
- MAPK14 (mitogen-activated protein kinase 14): inhibitor; biochemical pActivity 8.3; cellular pActivity 7.6
- TMEM97 (transmembrane protein 97): biochemical pActivity 5.47
